# NALFURAFINE

Organism: Homo sapiens
Source: Probes & Drugs

Targets (11):
- HCRTR1 (hypocretin receptor 1): cellular pActivity 6.6
- KCNH2 (potassium voltage-gated channel subfamily H member 2): biochemical pActivity 5.17
- MAPK1 (mitogen-activated protein kinase 1): biochemical pActivity 9.26
- MAPK11 (mitogen-activated protein kinase 11): biochemical pActivity 8.28
- MAPK12 (mitogen-activated protein kinase 12): biochemical pActivity 8.28
- MAPK13 (mitogen-activated protein kinase 13): biochemical pActivity 8.28
- MAPK14 (mitogen-activated protein kinase 14): biochemical pActivity 8.28
- MAPK3 (mitogen-activated protein kinase 3): biochemical pActivity 9.26
- OPRD1 (opioid receptor delta 1): biochemical pActivity 7.19; cellular pActivity 6.85
- OPRK1 (opioid receptor kappa 1): agonist; biochemical pActivity 10.1; cellular pActivity 9.96; drug target
- OPRM1 (opioid receptor mu 1): biochemical pActivity 9.14; cellular pActivity 8.68
